Phenotype: Diminished physical functioning
Species: Homo sapiens
Database: Human Phenotype Ontology gene annotations
Description: A reduction in the ability to perform activities of daily living as compared to previous abilities because of functional deficits due to illness. The 36-item Short Form (SF-36) health survey questionnaire is one of many methods used to measure patients' perceptions of diminished physical functioning.
Identifier: HP:0033666
Synonyms: Decline in physical functional health; Diminished physical health
Parent terms: is a Diminished health-related quality of life

Genes with this phenotype in their diseases (1):
- HGD (homogentisate 1,2-dioxygenase): alkaptonuria (OMIM:203500)
